# JNK cascade (GO:0007254)

Organism: Mus musculus
Source: miEAA, GO Annotations indirect mature

microRNAs (156):
mmu-miR-30e-5p, mmu-miR-146b-5p, mmu-miR-509-5p, mmu-miR-466l-5p, mmu-miR-130a-3p, mmu-miR-326-3p, mmu-miR-298-5p, mmu-miR-717, mmu-miR-489-3p, mmu-let-7b-5p, mmu-miR-139-5p, mmu-miR-324-3p, mmu-miR-3089-5p, mmu-miR-1948-3p, mmu-miR-669m-5p, mmu-miR-466k, mmu-miR-546, mmu-miR-181a-5p, mmu-miR-1955-3p, mmu-miR-362-3p, mmu-miR-3473d, mmu-miR-9-5p, mmu-miR-7a-5p, mmu-miR-296-3p, mmu-miR-140-5p,
mmu-miR-125a-5p, mmu-miR-1199-5p, mmu-miR-10b-5p, mmu-miR-3082-5p, mmu-miR-203-3p, mmu-miR-1192, mmu-miR-3070-2-3p, mmu-miR-1946a, mmu-miR-24-3p, mmu-miR-1b-5p, mmu-miR-3097-5p, mmu-miR-129-5p, mmu-miR-3087-3p, mmu-miR-106a-5p, mmu-miR-466g, mmu-miR-19b-3p, mmu-miR-466l-3p, mmu-miR-27b-3p, mmu-miR-709, mmu-miR-20b-5p, mmu-miR-125b-5p, mmu-miR-223-3p, mmu-miR-376c-3p, mmu-miR-3070-3p, mmu-miR-674-5p,
mmu-miR-1896, mmu-miR-200b-3p, mmu-miR-23b-5p, mmu-miR-330-5p, mmu-miR-351-5p, mmu-miR-34b-5p, mmu-miR-1955-5p, mmu-miR-216a-5p, mmu-miR-15a-5p, mmu-miR-665-3p, mmu-miR-301a-3p, mmu-miR-721, mmu-miR-5135, mmu-miR-466a-3p, mmu-miR-758-3p, mmu-miR-301b-3p, mmu-miR-466c-3p, mmu-miR-539-3p, mmu-miR-544-5p, mmu-miR-465c-5p, mmu-miR-466m-5p, mmu-miR-466i-5p, mmu-miR-686, mmu-miR-590-3p, mmu-miR-329-3p,
mmu-miR-338-5p, mmu-miR-3065-5p, mmu-miR-467g, mmu-miR-876-5p, mmu-miR-466j, mmu-miR-142a-3p, mmu-miR-3085-3p, mmu-miR-23b-3p, mmu-miR-466i-3p, mmu-miR-136-5p, mmu-miR-150-5p, mmu-miR-541-5p, mmu-miR-1197-3p, mmu-miR-466n-5p, mmu-miR-1195, mmu-miR-466f-5p, mmu-miR-5127, mmu-miR-17-5p, mmu-miR-451a, mmu-miR-465b-5p, mmu-miR-143-3p, mmu-miR-466o-3p, mmu-miR-378a-3p, mmu-miR-466d-5p, mmu-miR-205-5p,
mmu-miR-495-3p, mmu-miR-465a-5p, mmu-miR-466e-3p, mmu-miR-804, mmu-miR-340-5p, mmu-miR-590-5p, mmu-miR-466b-3p, mmu-miR-18a-5p, mmu-miR-466q, mmu-miR-466h-5p, mmu-miR-206-3p, mmu-miR-92a-3p, mmu-miR-706, mmu-miR-146a-5p, mmu-miR-3097-3p, mmu-miR-297a-5p, mmu-miR-130b-3p, mmu-miR-149-5p, mmu-miR-105, mmu-miR-297b-3p, mmu-miR-466m-3p, mmu-miR-1929-5p, mmu-miR-377-3p, mmu-miR-10a-5p, mmu-miR-21a-5p,
mmu-miR-425-5p, mmu-miR-27a-3p, mmu-miR-3064-5p, mmu-miR-466p-3p, mmu-miR-3572-3p, mmu-miR-31-5p, mmu-miR-124-3p, mmu-miR-1306-5p, mmu-miR-466d-3p, mmu-miR-7b-5p, mmu-miR-26a-5p, mmu-let-7e-5p, mmu-miR-339-5p, mmu-miR-291b-3p, mmu-miR-216b-5p, mmu-miR-18b-5p, mmu-miR-146a-3p, mmu-miR-3105-5p, mmu-miR-381-3p, mmu-miR-144-3p, mmu-miR-450b-5p, mmu-miR-367-3p, mmu-miR-466f, mmu-miR-3473c, mmu-miR-200a-3p,
mmu-miR-1224-5p, mmu-miR-19a-3p, mmu-miR-122-5p, mmu-miR-141-3p, mmu-miR-466f-3p, mmu-miR-182-5p
